familial febrile seizures 4
Danio rerio, Alliance of Genome Resources disease annotations

A familial febrile seizures that has material basis in heterozygous mutation the ADGRV1 gene on chromosome 5q14.3.

Identifier: DOID:0111305
Synonyms: familial febrile convulsions 4; FEB4
Parent terms: is a familial febrile seizures
Evidence codes: IEA electronic annotation

Associated genes (1):
- adgrv1 (adhesion G protein-coupled receptor V1): implicated via orthology, IEA based on ADGRV1 (Hsa)
